Organism: Homo sapiens
Source: miEAA, NPInter precursor

microRNAs (3):
- hsa-mir-222
- hsa-mir-29c
- hsa-mir-6807

microRNA set: AKAP10
